# Mexiletine Action Pathway

Organism: Mus musculus
Source: PathWhiz, Enrichment Map gene sets
Note: members projected from human orthologs

Genes (40):
Atp1a1 Kcnj11 Atp1b1 Kcnj8 Chrm2 Snta1 Cacna1c Kcnj3 Tpm2 Abcc8 Kcnj4 Atp1b2 Kcne1 Cacnb1 Ryr2 Kcne2 Sntb2 Cacna2d2 Adrb1 Cacna1h Kcna5 Abcc9 Sntb1 Kcnk1 Kcnq1
Atp1b3 Cacna1g Slc8a1 Atp1a2 Atp2a2 Scn5a Kcnj2 Kcnh2 Hcn4 Dlg1 Atp1a3 Prkaca Kcnj5 Prkar1a Kcnd3

Identifier: PW000382
